Organism: Sus scrofa
Source: Gene Ontology annotations
Aspect: molecular function
Evidence codes: IBA biological aspect of ancestor; IEA electronic annotation

Genes annotated directly (3):
- SH3BP5 (SH3 domain binding protein 5): enables, IBA; IEA
- ITPRIP (inositol 1,4,5-trisphosphate receptor interacting protein): enables, IBA; IEA
- PRKRIP1 (PRKR interacting protein 1): enables, IBA; IEA

Genes annotated directly: enables, IEA (16):
- AKT1S1 (AKT1 substrate 1)
- ANKLE2 (ankyrin repeat and LEM domain containing 2)
- CAMK2N1
- CAMK2N2
- DEPTOR (DEP domain containing MTOR interacting protein)
- DNAJC3 (DnaJ heat shock protein family (Hsp40) member C3)
- DUS2 (dihydrouridine synthase 2)
- GPRC5B (G protein-coupled receptor class C group 5 member B)
- GSKIP (GSK3B interacting protein)
- HEXIM1 (HEXIM P-TEFb complex subunit 1)
- MBIP (MAP3K12 binding inhibitory protein 1)
- NCK1 (NCK adaptor protein 1)
- NOLC1 (nucleolar and coiled-body phosphoprotein 1)
- NPM1 (nucleophosmin 1)
- SMCR8 (SMCR8-C9orf72 complex subunit)
- TRIB1 (tribbles pseudokinase 1)

Genes annotated directly: enables, IBA (5):
- CDKN1A
- SPRY2 (sprouty RTK signaling antagonist 2)
- SPRY1 (sprouty RTK signaling antagonist 1)
- PAK1IP1 (PAK1 interacting protein 1)
- SPRY3 (sprouty RTK signaling antagonist 3)

Further genes annotated to more specific terms (42):
ANKRD42 ATAD3A CASP3 CDKN1B CDKN1C CDKN2A CDKN2C CDKN2D CEP43 CIB1 CIT DUSP22 HEXIM2 HSPA5 HSPB1 HTRA2 HYAL2 IBTK INCA1 INKA1 INKA2 KAT2B LRP6 PJA2 PKIA
PKIB PKIG PPEF2 PREX1 PREX2 PRKAR1A PRKAR1B PRKAR2A PRKAR2B PTPRB PTPRC RAB13 RACK1 RASIP1 RPTOR SPRED1 SPRED2

GO term: protein kinase inhibitor activity
Binds to and stops, prevents or reduces the activity of a protein kinase.
Identifier: GO:0004860
Parent terms: is a kinase inhibitor activity; is a protein kinase regulator activity
Child terms with annotated genes: protein serine/threonine kinase inhibitor activity (43); protein tyrosine kinase inhibitor activity (7)
